# congenital stationary night blindness

Organism: Xenopus laevis
Source: Alliance of Genome Resources disease annotations
Evidence codes: IEA electronic annotation

A hereditary night blindness that is characterized by hemeralopia with a moderate loss of visual acuity and caused by defective photoreceptor-to-bipolar cell signaling with common ERG findings of reduced or absent b-waves and generally normal a-waves.

Associated genes (8):
- cabp4.L (calcium binding protein 4 L homeolog): implicated via orthology, IEA based on CABP4 (Hsa)
- cacna1f.L (calcium channel, voltage-dependent, L type, alpha 1F subunit L homeolog): implicated via orthology, IEA based on CACNA1F (Hsa)
- gucy2d.L (guanylate cyclase 2D, membrane (retina-specific) L homeolog): implicated via orthology, IEA based on GUCY2D (Hsa)
- gucy2d.S (guanylate cyclase 2D, membrane (retina-specific) S homeolog): implicated via orthology, IEA based on GUCY2D (Hsa)
- trpm1.L (transient receptor potential cation channel subfamily M member 1 L homeolog): implicated via orthology, IEA based on TRPM1 (Hsa)
- trpm1.S (transient receptor potential cation channel subfamily M member 1 S homeolog): implicated via orthology, IEA based on TRPM1 (Hsa)
- trpv3.L (transient receptor potential cation channel, subfamily V, member 3 L homeolog): implicated via orthology, IEA based on TRPV3 (Hsa)
- trpv3.S (transient receptor potential cation channel, subfamily V, member 3 S homeolog): implicated via orthology, IEA based on TRPV3 (Hsa)

Further genes annotated to more specific terms (19):
- gnat1.L (guanine nucleotide binding protein (G protein), alpha transducing activity polypeptide 1 L homeolog)
- sag.L (S-antigen visual arrestin L homeolog)
- gnat1.S (guanine nucleotide binding protein (G protein), alpha transducing activity polypeptide 1 S homeolog)
- gpr179.S (G protein-coupled receptor 179 S homeolog)
- rho.S (rhodopsin S homeolog)
- grk1.S (G protein-coupled receptor kinase 1 S homeolog)
- nyx.L (nyctalopin L homeolog)
- gnb3.S (guanine nucleotide binding protein (G protein), beta polypeptide 3 S homeolog)
- grk1.L (G protein-coupled receptor kinase 1 L homeolog)
- gnb3.L (guanine nucleotide binding protein (G protein), beta polypeptide 3 L homeolog)
- sag.S (S-antigen visual arrestin S homeolog)
- slc24a1.L (solute carrier family 24 member 1 L homeolog)
- gpr179.L (G protein-coupled receptor 179 L homeolog)
- lrit3.L (leucine-rich repeat, Ig-like and transmembrane domains 3 L homeolog)
- nyx.S (nyctalopin S homeolog)
- lrit3.S (leucine-rich repeat, Ig-like and transmembrane domains 3 S homeolog)
- slc24a1.S (solute carrier family 24 member 1 S homeolog)
- pde6b.L (phosphodiesterase 6B L homeolog)
- rho.L (rhodopsin L homeolog)

Identifier: DOID:0050534
Synonyms: congenital essential nyctalopia; congenital stationary night blindness, type 1; hemeralopia-myopia
Parent terms: is a physical disorder; is a myopia; is a hereditary night blindness
Child terms with annotated genes: Oguchi disease-1 (2); Oguchi disease-2 (2); congenital stationary night blindness 1G (2); congenital stationary night blindness autosomal dominant 3 (2); congenital stationary night blindness autosomal dominant 1 (2); congenital stationary night blindness autosomal dominant 2 (1); congenital stationary night blindness 1F (2); congenital stationary night blindness 1H (2); congenital stationary night blindness 1C (2); congenital stationary night blindness 1D (2); congenital stationary night blindness 1E (2); congenital stationary night blindness 1A (2); congenital stationary night blindness 2A (1)
